Organism: Homo sapiens
Source: DSigDB
Evidence: kinase inhibitor profiling, Roche panel

Targets (3):
- CLK2 (CDC like kinase 2): Ki 6.30957 nM
- DYRK1B (dual specificity tyrosine phosphorylation regulated kinase 1B): Ki 3.98107 nM
- PRKG1 (protein kinase cGMP-dependent 1): Ki 12.5893 nM

Compound: Kinome_7
